# Signaling By FGFR4

Organism: Homo sapiens
Source: Enrichr library Reactome Pathways 2024
Set type: genes taking part in a curated pathway
Resource: https://reactome.org/download-data

Genes (41):
PIK3CA, HRAS, SHC1, PTPN11, BRAF, PLCG1, KRAS, PPP2R1A, SPRY2, CBL, FGF18, FGF4, FGF1, FGF2, MAPK1, GRB2, FGFR4, FGF23, FGF9, FGF20, NRAS, FGF8, FGF6, GAB1, SRC,
FRS3, UBA52, KLB, FGF17, PPP2CA, FGF19, PIK3R1, UBC, FGF16, SOS1, PPP2CB, UBB, FRS2, MKNK1, MAPK3, RPS27A
